# Arthralgia/arthritis

Organism: Homo sapiens
Source: Human Phenotype Ontology gene annotations

Genes with this phenotype in their diseases (3):
- ABCG5 (ATP binding cassette subfamily G member 5): Sitosterolemia (ORPHA:2882, occasional)
- ABCG8 (ATP binding cassette subfamily G member 8): Sitosterolemia (ORPHA:2882, occasional)
- TFR2 (transferrin receptor 2): TFR2-related hemochromatosis (ORPHA:225123, occasional)

Identifier: HP:0005059
Synonyms: Joint pain/Joint inflammation
Parent terms: is a Arthritis; is a Arthralgia
